osteogenesis imperfecta type 7
Mus musculus, Alliance of Genome Resources disease annotations

An osteogenesis imperfecta that has material basis in mutation in the CRTAP gene on chromosome 3p22.

Identifier: DOID:0110337
Synonyms: OI2B; OI7; OI, Type VII; Osteogenesis imperfecta, perinatal lethal, autosomal recessive; osteogenesis imperfecta, type 2B; osteogenesis imperfecta, type IIB
Parent terms: is a autosomal recessive disease; is a osteogenesis imperfecta
Evidence codes: IEA electronic annotation; TAS traceable author statement

Associated genes (1):
- Crtap (cartilage associated protein): implicated, TAS (Crtap<tm1Brle>) PMID:17055431 | implicated via orthology, IEA based on CRTAP (Hsa)
